cellular response to osmotic stress
Saccharomyces cerevisiae S288C, Gene Ontology annotations

Any process that results in a change in state or activity of a cell (in terms of movement, secretion, enzyme production, gene expression, etc.) as a result of a stimulus indicating an increase or decrease in the concentration of solutes outside the organism or cell.

Identifier: GO:0071470
Synonyms: cellular osmotic response; cellular osmotic stress response
Parent terms: is a response to osmotic stress; is a cellular response to chemical stress; is a cellular response to abiotic stimulus
Child terms with annotated genes: osmosensory signaling pathway (15); cellular response to salt stress (9); cellular hyperosmotic response (24); cellular hypotonic response (3)
Aspect: biological process
Evidence codes: IDA direct assay; IEA electronic annotation; IGI genetic interaction; IMP mutant phenotype

Genes annotated directly (14):
- CDC14 (phosphoprotein phosphatase CDC14): involved in, IMP PMID:25411400
- GRE3 (trifunctional aldehyde reductase/xylose reductase/glucose 1-dehydrogenase (NADP(+))): involved in, IDA PMID:11525399
- HOG1 (mitogen-activated protein kinase HOG1): involved in, IDA PMID:10805732; IDA PMID:12743037; IMP PMID:16874103; IDA PMID:23178807; 3 more
- HOT1 (Hot1p): involved in, IGI with MSN4 PMID:10409737; IGI with MSN2 PMID:10409737; IGI with MSN1 PMID:10409737; IMP PMID:10409737; 2 more
- HSP12 (lipid-binding protein HSP12): involved in, IMP PMID:20797624
- MOT3 (Mot3p): involved in, IMP PMID:23435728
- MRC1 (chromatin-modulating protein MRC1): involved in, IMP PMID:23178807
- PBS2 (mitogen-activated protein kinase kinase PBS2): involved in, IEA
- ROX1 (Rox1p): involved in, IGI with MOT3 PMID:23435728; IMP PMID:23435728
- SKO1 (Sko1p): involved in, IMP PMID:10825197; IGI with HOG1 PMID:11113177; IMP PMID:11113177; IGI with HOG1 PMID:11230135; 3 more
- SMP1 (Smp1p): involved in, IGI with HOG1 PMID:12482976; IMP PMID:12482976
- STE20 (mitogen-activated protein kinase kinase kinase kinase STE20): involved in, IEA
- XBP1 (Xbp1p): involved in, IMP PMID:9343412
- YJR107C-A (uncharacterized protein): involved in, IMP PMID:26554900

Further genes annotated to more specific terms (37):
AHK1, BNI1, BNR1, BUD6, CDC37, CDC55, CMD1, CRZ1, FLC2, FRT1, FRT2, GPD1, GUP2, HKR1, MSB2, MSN1, MSN2, MSN4, OPY2, PEA2, PTP2, PTP3, RCK2, SHO1, SLN1,
SPA2, SSK1, SSK2, STE11, STE50, TPM1, TTI2, USV1, VAC14, VPH1, WHI2, YPD1
